Organism: Mus musculus
Source: miEAA, miRTarBase mature

microRNAs (8):
- mmu-miR-128-3p
- mmu-miR-27a-3p
- mmu-miR-27b-3p
- mmu-miR-344d-3p
- mmu-miR-344e-3p
- mmu-miR-410-3p
- mmu-miR-703
- mmu-miR-875-3p

microRNA set: Ret
